Organism: Homo sapiens
Source: Harmonizome dataset GeneRIF Biological Term Annotations
Set type: biological term
Association: gene-biological term associations from literature-supported statements describing functions of genes
Measurement: association by literature curation

Genes (6):
CES1, ABCB1, PROC, F2, CES2, CPB2

Set: dabigatran
An aromatic amide obtained by formal condensation of the carboxy group of 2-{[(4-carbamimidoylphenyl)amino]methyl}-1-methyl-1H-benzimidazole-5-carboxylic acid with the secondary amoino group of N-pyridin-2-yl-beta-alanine. The active metabolite of the prodrug dabigatran etexilate, it acts as an anticoagulant which is used for the prevention of stroke and systemic embolism. (Chemical Entities of Biological Interest Ontology, CHEBI_70752)
